DDIT3 (DNA damage inducible transcript 3)
Homo sapiens, ChEA3 tissue library, muscle

Content: genes co-expressed with the factor in samples of this tissue

Co-expressed genes (300):
RP11-302B13.1 RP11-352E6.2 CTB-55P19.1 CCDC174 BNIP1 RNF113A AC092651.1 MRPL18 PCID2 TMEM216 RP11-318K12.3 RP11-585K6.2 PTRH2 RPS4XP4 TRAPPC2B EXOSC1 RPP21 ADPRM RPS19 MED10 RPS23 UBA52P5 RPS7P12 SPINK1 EIF3KP2
CTD-2510F5.6 GLRX2 KRTCAP2 RPS14 RPL34 NGF TEX30 RP11-249C24.12 NRBF2 RPL17P2 EAF2 AC145212.1 TRMT112 MT1XP1 RPS12 MT2P1 ZCCHC7 ZFAND2A MRPS18CP4 TMEM35B CFAP36 AC104306.1 LY96 RPS27P23 SLCO6A1
RP11-572P18.1 RPLP1 RPS27 NOP10 TSLP DYNLT1 AC108059.2 ALG5 CIRSR AC093716.1 RP11-244N20.7 FRG1JP RPL21P110 CIDECP1 RP11-157G21.2 SLC66A1LP RP11-366M4.1 THYN1 RPP38 AC104843.4 TOMM5 COMMD6 RP11-114H23.3 TAF12 RP11-378J18.6
CTD-3193K9.1 ZRSR2 CTD-2014B16.2 SS18L2 SWI5 TGDS NACA3P RPL18AP3 TIMM9 RPL34P1 AK6 DGUOK ATP6V1F ANAPC10 RP11-624L12.1 RP11-536C10.19 ZNF670 RP11-415I12.1 DRC10 SUPV3L1 RMND1 RPL31P7 FRG1GP PFDN4 RP11-389O22.4
CDK7 ZCCHC17 RPS6P21 RPL3P4 RPL36AP40 RPL36AL CTD-2550O8.7 PSMG2 RP11-25I15.1 CTB-63M22.1 CWC25 RPL23AP78 BPGM RPL21P10 RPL32P31 RP11-496H15.2 LSM8 RPL11P5 RPL18AP8 AP000797.1 RPL35AP33 RP11-520H14.1 RPL6P27 IFT20 RP11-235D19.2
CCDC59 PPIL3 RPL41 CH17-13I23.3 CFAP96 SEC62 RPL7P58 RP11-289K10.1 EEF1E1 RPL21P38 RPL32P33 CASP5 SPCS2P4 TMEM258 PIERCE2 RPL21P17 COX7A2L RPS13 RP11-77G22.2 CNIH4 RPL26L1 RPL34P31 RPS18 SNW1 RNASEK
FTLP3 RPL18AP16 RP1-102E24.1 DPY30 STX8 RP1-181J22.1 ERICH2 RP4-796I17.5 RPL21P104 TP53TG3C LRRC75A RPL21P18 RP11-346C16.4 RP11-112J1.1 NDUFAF2 TPT1P1 RP1-199H16.6 CTD-2287O16.1 RP11-347C18.1 RPL31P3 RP5-849H19.2 CKLF RP11-555K12.1 RP11-330L19.2 IFT43
RPL7P29 RPL21P126 RPL34P27 RPS28P7 FAM133DP RPL7AP73 RP11-1079K10.1 RPL34P6 EAPP CFDP1 FTLP2 RP11-477G18.1 CGRRF1 NUCB2 RP4-612B18.1 RPL21P7 RP11-570G20.1 SPESP1 RPL23AP38 RPL17P11 RPL31 AC092933.3 RPL21P131 RP11-452N17.1 PFDN5
RP11-405L18.4 CTD-3236F5.1 AC111155.1 RP11-407P2.1 RP11-244J10.1 SF3B5 SC22CB-1E7.1 AC009414.1 FGF23 RPL9P2 AC002075.4 AC010677.5 RP11-34P1.2 CTB-47B11.1 DAD1 RPS19P3 GALM NMI CUTA RPL26P19 RPL17P22 AC098614.1 RP13-235E23.1 TMEM60 RPS4XP22
RP3-406A7.3 AC016739.2 RPL21P43 RPL12P15 AC096649.1 RPL34P34 RPL32 TBP CTD-2410N18.1 RPL17P51 AC006445.7 SELENOK RP11-169K16.8 RP11-114H7.1 RP11-400K9.1 RPL36P2 RP11-314A20.1 RPL12P17 CTB-1048E9.7 PSMC1P5 FTLP5 RP11-466F5.3 RPL21P120 RPS18P12 MRPL21
RPL37P6 AL592183.1 RPS27P15 RPL34P26 RP11-247I13.3 IFNGR1 RP11-471B18.1 RP11-319C21.1 PSMA5 RPAIN RPS12P26 RSL24D1 RP11-399N22.3 KBTBD3 RP11-267J23.1 RP1-182O16.1 RP11-57C19.2 RPL21P75 RPLP1P11 RPS4Y2 RP11-392P7.1 DYNLRB1 RPL35A AC025750.5 SELENOS
RPS23P9 AC092155.1 RP11-216N21.2 BRIX1 SEM1 AC027612.6 RP11-546B8.5 RPL31P1 DYRK4 RPS17P8 OSER1 SEC61G AC144530.1 RP4-612B15.2 NOL7 RPL21P122 RPSAP59 RP11-170N16.1 MPHOSPH8 FTLP8 RP11-296O14.1 RPL34P18 BUD31 RPL31P11 TTC9C
